Muscular Dystrophies, Limb-Girdle
Homo sapiens, Comparative Toxicogenomics Database

Identifier: MESH:D049288

Marker or mechanism genes (5):
- CAV3 (caveolin 3): PMID 12847114
- LMNA (lamin A/C): PMID 10814726, 12032588, 30055862
- MYOT (myotilin): PMID 21336781
- DNAJB6 (DnaJ heat shock protein family (Hsp40) member B6): PMID 22366786
- DES (desmin): PMID 23687351, 30055862
